GO term: folic acid-containing compound metabolic process
Species: Nakaseomyces glabratus CBS 138
Database: Gene Ontology annotations
Description: The chemical reactions and pathways involving a folic acid-containing compound, i.e. any of a group of heterocyclic compounds based on the pteroic acid skeleton conjugated with one or more L-glutamic acid or L-glutamate units.
Identifier: GO:0006760
Synonyms: folate and derivative metabolic process; folate and derivative metabolism; folate-containing compound metabolic process; folate-containing compound metabolism; folic acid and derivative metabolic process; folic acid and derivative metabolism
Parent terms: is a modified amino acid metabolic process; is a pteridine-containing compound metabolic process
Child terms with annotated genes: folic acid-containing compound biosynthetic process (6); tetrahydrofolate metabolic process (4); folic acid metabolic process (1)
Aspect: biological process
Evidence codes: IEA electronic annotation

Genes annotated directly (1):
- CAGL0J07920g: acts upstream of or within, IEA

Further genes annotated to more specific terms (5):
CAGL0F08503g, CAGL0K00913g, MET7, SHM1, SHM2
